PD226761
Homo sapiens, Probes & Drugs

Targets (7):
- FFP: biochemical pActivity 5.5
- RORC (RAR related orphan receptor C): biochemical pActivity 5.45
- NPC1 (NPC intracellular cholesterol transporter 1): biochemical pActivity 5.2
- GAA (alpha glucosidase): biochemical pActivity 4.55
- RAB9A (RAB9A, member RAS oncogene family): biochemical pActivity 5.5
- ALDH1A1 (aldehyde dehydrogenase 1 family member A1): biochemical pActivity 4.4
- LMNA (lamin A/C): biochemical pActivity 5.45
